Organism: Drosophila melanogaster
Source: FlyBase gene groups

Members (1):
- PolQ

Gene group: Dna polymerase theta (DNAPOLQ)
Identifier: FBgg0001217
Parent terms: subgroup of Dna polymerases (DNAPOL)
